Disease: Atypical juvenile parkinsonism
Species: Homo sapiens
Database: Orphanet rare diseases and associated genes
Description: A complex form of young-onset Parkinson disease that manifests with pyramidal signs, eye movement abnormalities, psychiatric manifestations (depression, anxiety, drug-induced psychosis, and impulse control disorders), intellectual disability, and other neurological symptoms (such as ataxia and epilepsy) along with classical parkinsonian symptoms.
Identifier: ORPHA:391411
Parent terms: is a Rare parkinsonian syndrome due to genetic neurodegenerative disease; is a Rare parkinsonian syndrome due to neurodegenerative disease

Associated genes (3):
- DNAJC6 (DnaJ heat shock protein family (Hsp40) member C6): disease-causing germline mutation(s), PMID:22563501 PMID:23211418
- PODXL (podocalyxin like): disease-causing germline mutation(s), PMID:26864383
- SYNJ1 (synaptojanin 1): disease-causing germline mutation(s), PMID:23804563 PMID:23804577
